FZD4-related exudative vitreoretinopathy
Homo sapiens, GenCC gene-disease validity submissions

Identifier: MONDO:1040041

Genes (1):
- FZD4 (frizzled class receptor 4): definitive (autosomal dominant, ClinGen) PMID:12172548 PMID:14507768
